Transcription factor: SUA7 (transcription factor SUA7)
Organism: Saccharomyces cerevisiae
Source: TFLink, small- and large-scale evidence

Targets (3625):
AAC1, AAC3, AAD10, AAD16, AAD6, AAH1, AAR2, AAT1, AAT2, ABD1, ABF2, ABM1, ABP140, ABZ1, ABZ2, ACA1, ACB1, ACC1, ACE2, ACF2, ACH1, ACK1, ACL4, ACO1, ACP1,
ACS1, ACT1, ADA2, ADD37, ADD66, ADE1, ADE12, ADE13, ADE16, ADE17, ADE2, ADE3, ADE4, ADE5, ADE6, ADE8, ADF1, ADH1, ADH2, ADH3, ADH4, ADH5, ADH6, ADK1, ADK2,
ADO1, ADP1, ADY2, AEP3, AFB1, AFG2, AFG3, AFI1, AFR1, AFT2, AGA1, AGE1, AGE2, AGP1, AGP3, AHA1, AHC1, AHC2, AHP1, AIF1, AIM11, AIM14, AIM18, AIM20, AIM22,
AIM25, AIM29, AIM36, AIM44, AIM46, AIM6, AIM9, AIP1, AIR1, AIR2, AKL1, AKR1, AKR2, ALA1, ALB1, ALD3, ALD4, ALD5, ALD6, ALE1, ALG1, ALG13, ALG14, ALG2, ALG3,
ALG5, ALG6, ALG9, ALO1, ALP1, ALR1, ALR2, ALT1, ALY1, ALY2, AMD1, AME1, AMN1, ANB1, ANP1, ANR2, ANS1, ANT1, ANY1, APA1, APA2, APC4, APD1, APE1, APE2,
APE3, APE4, API2, APL1, APL2, APL3, APL5, APM1, APM2, APM3, APM4, APN1, APN2, APP1, APQ12, APS1, APS2, APS3, APT1, APT2, AQR1, AQY1, AQY2, ARB1, ARC1,
ARC15, ARC18, ARC19, ARC35, ARC40, ARD1, ARF1, ARF2, ARF3, ARG1, ARG2, ARG3, ARG4, ARG5, ARG7, ARG81, ARG82, ARH1, ARI1, ARL1, ARL3, ARN2, ARO1, ARO10, ARO2,
ARO3, ARO4, ARO7, ARO8, ARO9, ARP1, ARP10, ARP2, ARP3, ARP4, ARP5, ARP6, ARP7, ARP8, ARP9, ARR1, ARR3, ART5, ARV1, ARX1, ASA1, ASC1, ASF2, ASG1, ASH1,
ASI2, ASI3, ASK1, ASK10, ASM4, ASN1, ASN2, ASP1, ASR1, AST1, AST2, ATC1, ATE1, ATF2, ATG11, ATG15, ATG19, ATG20, ATG21, ATG22, ATG23, ATG26, ATG27, ATG29, ATG3,
ATG31, ATG32, ATG33, ATG36, ATG39, ATG40, ATG41, ATG5, ATH1, ATO2, ATO3, ATP1, ATP11, ATP12, ATP14, ATP15, ATP16, ATP17, ATP18, ATP19, ATP2, ATP20, ATP22, ATP3, ATP4,
ATP5, ATP7, ATR1, ATS1, ATX2, AUR1, AVL9, AVO1, AVO2, AVT3, AVT4, AVT5, AVT6, AXL1, BAP2, BAP3, BAS1, BAT1, BAT2, BBP1, BCD1, BCH1, BCK1, BCK2, BCP1,
BCS1, BCY1, BDF1, BDF2, BDH1, BDH2, BEM2, BEM3, BEM4, BER1, BET1, BET2, BET3, BET5, BFR1, BFR2, BGL2, BIG1, BIK1, BIM1, BIO2, BIR1, BLM10, BMH1, BMH2,
BMS1, BMT2, BMT6, BNA1, BNA2, BNA3, BNA7, BNI1, BNI5, BNR1, BNS1, BOI1, BOL2, BOP2, BOR1, BOS1, BPH1, BPL1, BRE1, BRE4, BRE5, BRL1, BRO1, BRP1, BRR2,
BRR6, BRX1, BSC1, BSC5, BSC6, BSD2, BSP1, BTN2, BTS1, BUB1, BUB3, BUD14, BUD16, BUD17, BUD20, BUD21, BUD22, BUD26, BUD27, BUD28, BUD32, BUD4, BUD7, BUD8, BUD9,
BUG1, BUL1, BUL2, BUR2, BUR6, BYE1, CAB1, CAB5, CAC2, CAD1, CAF120, CAF130, CAF20, CAF40, CAM1, CAN1, CAP1, CAR1, CAR2, CAT2, CAX4, CBF1, CBF5, CBK1, CBP1,
CBP3, CBP4, CBR1, CBS1, CBS2, CCA1, CCC2, CCH1, CCL1, CCM1, CCR4, CCS1, CCT2, CCT3, CCT4, CCT5, CCT6, CCT7, CCT8, CCW12, CCW14, CCW22, CCZ1, CDA2, CDC1,
CDC10, CDC11, CDC12, CDC15, CDC19, CDC20, CDC21, CDC23, CDC24, CDC25, CDC26, CDC27, CDC28, CDC3, CDC31, CDC33, CDC37, CDC39, CDC4, CDC40, CDC42, CDC48, CDC5, CDC50, CDC53,
CDC6, CDC60, CDC73, CDC8, CDH1, CDS1, CEF1, CEG1, CEP3, CET1, CEX1, CFD1, CFT1, CFT2, CHA1, CHA4, CHC1, CHD1, CHK1, CHL1, CHO1, CHO2, CHS1, CHS2, CHS3,
CHS5, CHS6, CHS7, CHZ1, CIC1, CIK1, CIN1, CIN2, CIN5, CIN8, CIR1, CIS3, CIT1, CIT2, CKA1, CKB1, CKS1, CLA4, CLB1, CLB2, CLB3, CLB4, CLC1, CLF1, CLG1,
CLN1, CLN2, CLN3, CLU1, CMC1, CMC4, CMD1, CMP2, CMR1, CMR3, CMS1, CNB1, CNE1, CNM67, CNS1, COA2, COA3, COA4, COA6, COF1, COG1, COG3, COG4, COG5, COG6,
COG8, COP1, COQ1, COQ10, COQ2, COQ4, COQ8, COR1, COS10, COT1, COX10, COX11, COX12, COX13, COX14, COX15, COX16, COX17, COX18, COX19, COX20, COX23, COX26, COX4, COX5A,
COX6, COX8, COX9, COY1, CPA1, CPA2, CPR1, CPR3, CPR5, CPR6, CPR7, CPS1, CQD2, CRC1, CRD1, CRF1, CRH1, CRM1, CRN1, CRR1, CRS5, CRZ1, CSE1, CSE4, CSF1,
CSG2, CSI2, CSL4, CSM1, CSM3, CSR1, CSS1, CST26, CST6, CTF18, CTF19, CTH1, CTI6, CTK1, CTO1, CTR1, CTR2, CTR9, CTS1, CTS2, CUB1, CUE1, CUE2, CUE5, CUP2,
CUP9, CUR1, CUS1, CUZ1, CWC15, CWC2, CWC21, CWC23, CWC24, CWC25, CWC27, CWH43, CWP1, CWP2, CYB5, CYC1, CYC2, CYC3, CYC7, CYC8, CYK3, CYM1, CYS3, CYS4, CYT1,
CYT2, DAD1, DAD4, DAL3, DAL7, DAL80, DAL81, DAL82, DAM1, DAS1, DAS2, DAT1, DBF2, DBF20, DBP10, DBP2, DBP3, DBP5, DBP6, DBP7, DBP8, DBP9, DCI1, DCK1, DCP1,
DCP2, DCV1, DDI1, DDP1, DDR2, DDR48, DED1, DED81, DEF1, DEG1, DET1, DFG10, DFG16, DFG5, DFM1, DFR1, DGK1, DHH1, DHR2, DIA2, DIA4, DIB1, DIC1, DID2, DID4,
DIF1, DIG1, DIG2, DIM1, DIP2, DIP5, DIS3, DJP1, DLD3, DLS1, DLT1, DMA1, DMA2, DNF1, DNF2, DNF3, DNM1, DOA1, DOA4, DOG1, DOM34, DOP1, DOS2, DOT1, DOT6,
DPB11, DPB2, DPB4, DPH1, DPH2, DPH5, DPL1, DPM1, DPS1, DRE2, DRN1, DRS1, DSC3, DSE1, DSE2, DSE4, DSK2, DSL1, DSS1, DSS4, DST1, DTR1, DUF1, DUG1, DUG3,
DUR3, DUS1, DUS3, DUS4, DXO1, DYN1, DYN2, DYS1, EAF1, EAF3, EAF5, EAF7, EAP1, EAR1, EAT1, EBP2, EBS1, ECI1, ECL1, ECM1, ECM12, ECM13, ECM14, ECM16, ECM19,
ECM2, ECM25, ECM29, ECM3, ECM30, ECM31, ECM32, ECM33, ECM5, ECM7, ECO1, ECT1, EDC1, EDC2, EDC3, EDE1, EFB1, EFG1, EFM3, EFM4, EFM6, EFR3, EFT1, EGD1, EGD2,
EGH1, EGT2, EHD3, EIS1, EKI1, ELA1, ELF1, ELG1, ELM1, ELO1, ELO2, ELO3, ELP2, ELP3, ELP4, ELP6, EMC10, EMC2, EMC3, EMC4, EMC5, EMC6, EMG1, EMI1, EMP24,
EMP47, EMP65, EMP70, EMW1, ENB1, ENO1, ENO2, ENP1, ENP2, ENT2, ENT3, ENT4, ENT5, ENV7, ENV9, EOS1, EPL1, EPT1, ERB1, ERD2, ERF2, ERG1, ERG10, ERG11, ERG12,
ERG13, ERG2, ERG20, ERG24, ERG25, ERG27, ERG28, ERG3, ERG4, ERG5, ERG6, ERG7, ERG8, ERG9, ERI1, ERO1, ERP1, ERP2, ERP4, ERP6, ERT1, ERV14, ERV25, ERV29, ERV41,
ERV46, ESA1, ESBP6, ESC1, ESC2, ESF1, ESF2, ESL1, ESL2, ESP1, ESS1, EST2, ETT1, EXG1, EXG2, EXO1, EXO5, EXO84, EXP1, FAA3, FAA4, FAD1, FAF1, FAL1, FAR1,
FAR10, FAR3, FAR8, FAS1, FAS2, FBA1, FCF1, FCF2, FCP1, FCY1, FCY2, FCY21, FEN2, FES1, FET3, FET4, FET5, FHN1, FIG2, FIG4, FIN1, FIP1, FIR1, FIS1, FIT2,
FKH1, FKS1, FKS3, FLC1, FLC2, FLC3, FLX1, FMC1, FMN1, FMP23, FMP25, FMP27, FMP30, FMP33, FMP40, FMP42, FMP45, FMP46, FMP49, FMP52, FMT1, FOB1, FOL1, FOL2, FPK1,
FPR1, FPR2, FPR3, FPR4, FPS1, FRA1, FRD1, FRE1, FRE3, FRE4, FRE6, FRE7, FRE8, FRQ1, FRS1, FRS2, FRT1, FRT2, FSF1, FSH1, FTH1, FUI1, FUM1, FUN12, FUN14,
FUN19, FUN26, FUN30, FUR1, FYV10, FYV12, FYV5, FYV6, FYV7, FYV8, FZO1, GAA1, GAC1, GAD1, GAL11, GAL3, GAL83, GAP1, GAR1, GAS1, GAS5, GAT1, GAT2, GBP2, GCD1,
GCD10, GCD11, GCD14, GCD2, GCD6, GCD7, GCG1, GCN1, GCN2, GCN20, GCN3, GCN4, GCR1, GCR2, GCS1, GCV2, GCV3, GCY1, GDA1, GDE1, GDH1, GDH2, GDH3, GDI1, GDS1,
GDT1, GEA1, GEF1, GEP3, GET1, GET2, GET3, GET4, GFA1, GFD2, GGA2, GGC1, GIC1, GIC2, GID8, GIM4, GIM5, GIP3, GIR2, GIS2, GIS3, GIS4, GIT1, GLC3, GLC7,
GLC8, GLE1, GLE2, GLK1, GLN1, GLN3, GLN4, GLO1, GLO3, GLR1, GLT1, GLY1, GMH1, GNA1, GND1, GNP1, GNT1, GOS1, GOT1, GPA1, GPA2, GPB1, GPC1, GPD1, GPD2,
GPI1, GPI14, GPI16, GPI17, GPI18, GPI19, GPI2, GPM1, GPN2, GPN3, GPP1, GPP2, GPR1, GPX1, GRC3, GRE1, GRE2, GRS1, GRS2, GRX1, GRX2, GRX3, GRX5, GSC2, GSF2,
GSH1, GSM1, GSP1, GTB1, GTF1, GTO1, GTR1, GTR2, GTS1, GTT2, GTT3, GUA1, GUD1, GUK1, GUP2, GUS1, GVP36, GWT1, GYL1, GYP1, GYP5, GYP6, GYP7, GYP8, GZF3,
HAA1, HAC1, HAL5, HAL9, HAM1, HAP1, HAP2, HAP3, HAP4, HAS1, HAT1, HAT2, HBS1, HCA4, HCH1, HCR1, HCS1, HDA1, HDA2, HEK2, HEL1, HEL2, HEM1, HEM12, HEM13,
HEM15, HEM2, HEM25, HEM3, HEM4, HER2, HFA1, HFI1, HGH1, HHF1, HHO1, HHT1, HHY1, HIF1, HIP1, HIR3, HIS1, HIS3, HIS4, HIS6, HIS7, HIT1, HKR1, HLJ1, HLR1,
HMG1, HMG2, HMO1, HMS2, HMT1, HMX1, HNM1, HNT1, HNT3, HO, HOC1, HOF1, HOG1, HOL1, HOM2, HOM6, HOR7, HOS2, HOS3, HOS4, HOT1, HPC2, HPF1, HPM1, HPR1,
HPT1, HRB1, HRI1, HRK1, HRP1, HRQ1, HRR25, HRT1, HRT3, HSC82, HSE1, HSH155, HSK3, HSL1, HSL7, HSP10, HSP104, HSP12, HSP150, HSP26, HSP30, HSP60, HSP78, HSP82, HST1,
HST2, HST3, HST4, HTA1, HTA2, HTB1, HTB2, HTL1, HTS1, HTZ1, HUB1, HUT1, HVG1, HXK1, HXK2, HXT1, HXT10, HXT14, HXT2, HXT3, HXT5, HXT6, HXT7, HYM1, HYP2,
IBD2, ICE2, ICL1, ICP55, ICS2, ICS3, ICT1, ICY1, IDH1, IDH2, IDI1, IDP1, IDP2, IES1, IES3, IES4, IES5, IES6, IFA38, IFH1, IGO1, IGO2, IKI3, ILS1, ILV1,
ILV2, ILV3, ILV5, ILV6, IMD2, IMD3, IMD4, IME4, IMG1, IMG2, IMH1, IML2, IMO32, IMP1, IMP2, IMP3, IMP4, INA17, INA22, INH1, INM1, INN1, INO1, INO2, INO80,
INP1, INP53, IOC2, IOC3, IOC4, IPI1, IPI3, IPK1, IPL1, IPP1, IPT1, IQG1, IRA1, IRA2, IRC11, IRC13, IRC15, IRC16, IRC19, IRC20, IRC21, IRC22, IRC23, IRC25, ISA2,
ISC1, ISD11, ISF1, ISR1, IST2, ISU1, ISW1, ISW2, ISY1, ITR1, ITR2, IVY1, IWR1, IXR1, IZH1, IZH2, IZH3, IZH4, JAC1, JEM1, JEN1, JHD1, JHD2, JID1, JIP5,
JJJ2, JJJ3, JNM1, JSN1, KAE1, KAP104, KAP122, KAP123, KAP95, KAR1, KAR2, KAR3, KAR4, KAR5, KAR9, KCC4, KCH1, KCS1, KEL3, KES1, KEX1, KEX2, KGD1, KIC1, KIN1,
KIN2, KIN28, KIN4, KIP1, KKQ8, KNH1, KRE1, KRE2, KRE29, KRE33, KRE5, KRE6, KRE9, KRI1, KRR1, KRS1, KSH1, KSP1, KSS1, KTI11, KTI12, KTR1, KTR2, KTR3, KTR4,
KTR5, KTR6, KTR7, LAC1, LAG1, LAG2, LAM1, LAM5, LAM6, LAP2, LAS1, LAS17, LAS21, LAT1, LCB1, LCB2, LCB3, LCB4, LCB5, LCD1, LCL1, LCP5, LDB16, LDB18, LDB19,
LDB7, LDH1, LDS2, LEA1, LEE1, LEM3, LEO1, LEU1, LEU2, LEU3, LEU4, LEU9, LGE1, LHP1, LHS1, LIA1, LIF1, LIN1, LIP5, LMO1, LOA1, LOC1, LOS1, LPD1, LPX1,
LRO1, LSB1, LSB3, LSB5, LSB6, LSC1, LSG1, LSM1, LSM12, LSM2, LSM3, LSM4, LSM6, LSM8, LSO2, LSP1, LST4, LST7, LST8, LTP1, LTV1, LYP1, LYS1, LYS12, LYS14,
LYS2, LYS20, LYS21, LYS4, LYS5, LYS9, MAC1, MAD1, MAE1, MAG1, MAG2, MAK11, MAK16, MAK21, MAK3, MAK31, MAK32, MAK5, MAM1, MAM3, MAM33, MAP1, MAP2, MAS1, MAS2,
MBA1, MBB1, MBF1, MBP1, MCA1, MCD1, MCH2, MCH4, MCH5, MCK1, MCM1, MCM16, MCM21, MCM22, MCM5, MCM6, MCM7, MCR1, MCT1, MCY1, MDE1, MDH1, MDH2, MDH3, MDJ1,
MDJ2, MDL2, MDM12, MDM20, MDM31, MDM32, MDM36, MDM38, MDS3, MDY2, MEC1, MED1, MED2, MED6, MED7, MEF2, MEH1, MEP1, MEP2, MEP3, MES1, MET1, MET10, MET12, MET14,
MET16, MET17, MET18, MET2, MET3, MET30, MET31, MET4, MET5, MET6, MET7, MEU1, MEX67, MF(ALPHA)1, MF(ALPHA)2, MFA1, MFA2, MFB1, MFG1, MGA2, MGE1, MGM1, MGM101, MGR1, MGR2,
MGS1, MHF1, MHO1, MHP1, MHR1, MIA40, MIC10, MIC12, MIC19, MIC26, MID1, MID2, MIG1, MIG2, MIG3, MIH1, MIL1, MIM1, MIM2, MIP1, MIR1, MIS1, MIT1, MIX14, MIX17,
MIX23, MKC7, MKK1, MKS1, MKT1, MLC1, MLC2, MLH1, MLP1, MLP2, MLS1, MME1, MMF1, MMM1, MMR1, MMS1, MMS2, MMS21, MND1, MND2, MNE1, MNL1, MNL2, MNN1, MNN10,
MNN11, MNN2, MNN5, MNN9, MNP1, MNR2, MNT2, MNT3, MNT4, MOB1, MOB2, MOG1, MON1, MON2, MOT1, MOT2, MOT3, MPA43, MPC2, MPC3, MPD1, MPE1, MPO1, MPP10, MPP6,
MPT5, MRC1, MRD1, MRE11, MRF1, MRH1, MRI1, MRM1, MRM2, MRP1, MRP10, MRP13, MRP17, MRP2, MRP20, MRP21, MRP4, MRP49, MRP7, MRP8, MRPL1, MRPL10, MRPL11, MRPL13, MRPL15,
MRPL16, MRPL19, MRPL20, MRPL22, MRPL23, MRPL24, MRPL28, MRPL3, MRPL31, MRPL32, MRPL33, MRPL36, MRPL37, MRPL38, MRPL39, MRPL4, MRPL40, MRPL44, MRPL49, MRPL51, MRPL6, MRPL7, MRPL8, MRPL9, MRPS12,
MRPS16, MRPS17, MRPS18, MRPS28, MRPS5, MRPS8, MRPS9, MRS1, MRS2, MRS3, MRS4, MRS6, MRT4, MRX1, MRX12, MRX4, MRX6, MRX8, MRX9, MSA1, MSA2, MSB1, MSB2, MSC1, MSC2,
MSC3, MSC6, MSC7, MSD1, MSF1, MSG5, MSH3, MSH6, MSI1, MSL5, MSN1, MSN2, MSN5, MSR1, MSS1, MSS116, MSS18, MSS4, MSS51, MSY1, MTC1, MTC2, MTC5, MTC6, MTC7,
MTD1, MTF1, MTF2, MTG2, MTH1, MTM1, MTO1, MTQ1, MTQ2, MTR10, MTR2, MTR3, MTR4, MUB1, MUD2, MUK1, MUM2, MUM3, MUP1, MUS81, MVD1, MXR1, MYO2, MYO3, MYO4,
MYO5, MZM1, NAB2, NAB3, NAB6, NAF1, NAG1, NAM7, NAM8, NAM9, NAN1, NAP1, NAS6, NAT1, NAT2, NAT3, NAT4, NAT5, NBA1, NBL1, NBP2, NBP35, NCA3, NCB2, NCE102,
NCE103, NCL1, NCP1, NCR1, NCS2, NCS6, NCW2, NDC1, NDC80, NDD1, NDE1, NDI1, NEM1, NEO1, NET1, NEW1, NFS1, NGG1, NGL2, NGR1, NHA1, NHP2, NHP6A, NHP6B, NHX1,
NIC96, NIF3, NIP1, NIP100, NIP7, NIS1, NIT1, NIT3, NKP2, NMA1, NMA111, NMA2, NMD3, NMD5, NMT1, NNF1, NNF2, NNR2, NNT1, NOB1, NOC2, NOC3, NOC4, NOG1, NOG2,
NOP1, NOP10, NOP12, NOP13, NOP14, NOP15, NOP16, NOP2, NOP4, NOP53, NOP56, NOP58, NOP6, NOP7, NOP8, NOP9, NOT3, NPA3, NPC2, NPL3, NPL6, NPP1, NPP2, NPR2, NPT1,
NQM1, NRD1, NRG1, NRM1, NRP1, NRT1, NSA1, NSA2, NSE1, NSE3, NSE4, NSE5, NSG1, NSG2, NSI1, NSL1, NSP1, NSR1, NST1, NTA1, NTC20, NTF2, NTG1, NTH1, NTH2,
NTR2, NUC1, NUD1, NUF2, NUG1, NUP1, NUP100, NUP116, NUP120, NUP133, NUP145, NUP157, NUP159, NUP170, NUP188, NUP192, NUP2, NUP42, NUP49, NUP57, NUP60, NUP84, NUP85, NUR1, NUS1,
NUT2, NVJ2, OAC1, OAF3, OAZ1, OCA1, OCA5, OCA6, OCH1, OCT1, ODC2, OGG1, OKP1, OLA1, OLE1, OM14, OM45, OMA1, OMS1, OPI1, OPI10, OPI3, OPT1, OPY1, OPY2,
ORC1, ORC2, ORC3, ORM1, ORM2, OSH3, OSM1, OST1, OST3, OST4, OSW1, OSW7, OTU2, OXP1, OYE2, PAA1, PAB1, PAC1, PAC10, PAC11, PAH1, PAI3, PAL1, PAM1, PAM16,
PAM17, PAM18, PAN1, PAN2, PAN6, PAP1, PAT1, PAU2, PAU23, PBA1, PBP1, PBP2, PBP4, PBS2, PBY1, PCF11, PCH2, PCL1, PCL2, PCL5, PCL6, PCL7, PCL8, PCL9, PCM1,
PCS60, PCT1, PDA1, PDB1, PDC1, PDC2, PDC5, PDC6, PDE2, PDI1, PDR1, PDR10, PDR15, PDR16, PDR3, PDR5, PDR8, PDS1, PDX3, PEA2, PEF1, PEP4, PER1, PER33, PET100,
PET112, PET123, PET127, PET18, PET191, PET20, PET309, PET54, PET8, PET9, PEX1, PEX10, PEX11, PEX12, PEX14, PEX19, PEX2, PEX27, PEX28, PEX29, PEX3, PEX30, PEX32, PEX34, PEX4,
PEX7, PEX8, PFA5, PFD1, PFK1, PFK2, PFK26, PFK27, PFS2, PFY1, PGA1, PGA2, PGA3, PGC1, PGD1, PGI1, PGK1, PGM1, PHB1, PHB2, PHD1, PHM6, PHM7, PHM8, PHO2,
PHO23, PHO3, PHO4, PHO5, PHO8, PHO80, PHO81, PHO84, PHO85, PHO86, PHO87, PHO89, PHO90, PHO91, PHS1, PIB1, PIB2, PIC2, PIF1, PIG1, PIK1, PIL1, PIM1, PIN3, PIN4,
PIP2, PIR1, PIR3, PIR5, PIS1, PKC1, PKH1, PKH2, PKH3, PKP1, PKR1, PLB1, PLB2, PLB3, PLC1, PLM2, PLN1, PLP1, PLP2, PMA1, PMA2, PMI40, PML1, PML39, PMP1,
PMP2, PMP3, PMR1, PMT1, PMT2, PMT3, PMT4, PMT6, PMU1, PNG1, PNO1, PNP1, PNS1, PNT1, POB3, POC4, POL2, POL30, POL5, POM34, POP1, POP2, POP3, POP4, POP5,
POP6, POP8, POR1, POT1, POX1, PPA2, PPG1, PPH21, PPH22, PPH3, PPM1, PPM2, PPN1, PPQ1, PPT1, PPT2, PPX1, PPZ1, PPZ2, PRB1, PRC1, PRD1, PRE1, PRE10, PRE2,
PRE3, PRE4, PRE5, PRE6, PRE7, PRE8, PRE9, PRM1, PRM2, PRM4, PRM5, PRM6, PRO1, PRO2, PRO3, PRP11, PRP16, PRP18, PRP19, PRP2, PRP21, PRP22, PRP24, PRP3, PRP39,
PRP4, PRP40, PRP42, PRP43, PRP46, PRP5, PRP6, PRP8, PRP9, PRS1, PRS2, PRS3, PRS4, PRS5, PRT1, PRX1, PRY1, PRY2, PRY3, PSA1, PSD1, PSD2, PSE1, PSF1, PSF2,
PSF3, PSK2, PSO2, PSP2, PSR1, PSR2, PST1, PST2, PSY2, PSY4, PTA1, PTC1, PTC2, PTC3, PTC4, PTC5, PTC6, PTC7, PTH1, PTH2, PTI1, PTK1, PTK2, PTP1, PTP2,
PTP3, PTR2, PUB1, PUF2, PUF3, PUF4, PUF6, PUN1, PUP1, PUP2, PUP3, PUS1, PUS4, PUS6, PUS7, PUT1, PUT2, PUT3, PUT4, PWP1, PXA1, PXP2, PXR1, PYC2, PZF1,
QCR10, QCR2, QCR6, QCR7, QCR8, QCR9, QDR3, QRI5, RAD1, RAD10, RAD14, RAD16, RAD17, RAD18, RAD2, RAD23, RAD24, RAD26, RAD28, RAD30, RAD33, RAD4, RAD50, RAD51, RAD52,
RAD57, RAD59, RAD6, RAD61, RAD9, RAI1, RAM1, RAM2, RAP1, RAS1, RAT1, RAV1, RAV2, RAX1, RAX2, RBA50, RBD2, RBG1, RBG2, RBK1, RBL2, RCF1, RCF2, RCH1, RCK2,
RCL1, RCM1, RCN1, RCN2, RCO1, RCR1, RCY1, RDH54, RDI1, RDL1, RDL2, RDS2, RDS3, REA1, REB1, REC104, REC107, RED1, REF2, REH1, REI1, RER1, RER2, RET1, RET2,
RET3, REV3, REX2, REX3, REX4, RFA1, RFA2, RFC1, RFC2, RFC3, RFC4, RFC5, RFS1, RFT1, RFU1, RGA2, RGC1, RGD1, RGD2, RGI1, RGI2, RGL1, RGM1, RGP1, RGR1,
RGS2, RGT1, RGT2, RHB1, RHO1, RHO3, RHO4, RHO5, RIA1, RIB1, RIB3, RIB4, RIB5, RIF2, RIM101, RIM11, RIM15, RIM20, RIM4, RIM8, RIM9, RIO1, RIO2, RIP1, RIT1,
RIX7, RKI1, RKM1, RKM2, RKM3, RKM4, RKM5, RKR1, RLF2, RLI1, RLM1, RLP24, RLP7, RMA1, RMD5, RMD6, RMD9, RME1, RMI1, RML2, RMP1, RMT2, RNA1, RNA14, RNA15,
RNH202, RNQ1, RNR1, RNR2, RNR4, RNT1, ROG1, ROG3, ROK1, ROM1, ROM2, ROT1, ROT2, ROX1, ROX3, ROY1, RPA12, RPA135, RPA14, RPA190, RPA34, RPA43, RPA49, RPB10, RPB11,
RPB2, RPB3, RPB4, RPB5, RPB7, RPB8, RPB9, RPC10, RPC11, RPC17, RPC19, RPC25, RPC31, RPC34, RPC37, RPC40, RPC53, RPC82, RPF1, RPF2, RPG1, RPH1, RPI1, RPL10, RPL11A,
RPL11B, RPL12A, RPL12B, RPL13A, RPL13B, RPL14A, RPL14B, RPL15A, RPL15B, RPL16A, RPL16B, RPL17A, RPL17B, RPL18A, RPL18B, RPL19A, RPL19B, RPL1A, RPL1B, RPL20A, RPL20B, RPL21A, RPL21B, RPL22A, RPL22B,
RPL23A, RPL23B, RPL24A, RPL24B, RPL25, RPL26A, RPL26B, RPL27A, RPL27B, RPL28, RPL29, RPL2A, RPL2B, RPL3, RPL30, RPL31A, RPL31B, RPL32, RPL33A, RPL33B, RPL34A, RPL34B, RPL35A, RPL35B, RPL36A,
RPL36B, RPL37A, RPL37B, RPL38, RPL39, RPL40A, RPL40B, RPL41A, RPL41B, RPL42A, RPL42B, RPL43A, RPL43B, RPL4A, RPL4B, RPL5, RPL6A, RPL6B, RPL7A, RPL7B, RPL8A, RPL8B, RPL9A, RPL9B, RPN1,
RPN10, RPN11, RPN12, RPN13, RPN2, RPN3, RPN4, RPN5, RPN6, RPN7, RPN8, RPN9, RPO21, RPO26, RPO31, RPO41, RPP0, RPP1, RPP1A, RPP1B, RPP2A, RPP2B, RPR2, RPS0A, RPS0B,
RPS10A, RPS10B, RPS11A, RPS11B, RPS12, RPS13, RPS14A, RPS14B, RPS15, RPS16A, RPS16B, RPS17A, RPS17B, RPS18A, RPS18B, RPS19A, RPS19B, RPS1A, RPS1B, RPS2, RPS20, RPS21A, RPS21B, RPS22A, RPS22B,
RPS23A, RPS23B, RPS24A, RPS24B, RPS25A, RPS25B, RPS26A, RPS26B, RPS27A, RPS27B, RPS28A, RPS28B, RPS29A, RPS29B, RPS3, RPS30A, RPS30B, RPS31, RPS4A, RPS4B, RPS5, RPS6A, RPS6B, RPS7A, RPS7B,
RPS8A, RPS8B, RPS9A, RPS9B, RPT1, RPT2, RPT3, RPT4, RPT5, RPT6, RQC1, RQC2, RRB1, RRG7, RRG8, RRG9, RRI2, RRN10, RRN11, RRN3, RRN6, RRN9, RRP1, RRP12, RRP14,
RRP15, RRP17, RRP3, RRP4, RRP40, RRP42, RRP43, RRP45, RRP5, RRP6, RRP7, RRP8, RRP9, RRS1, RRT12, RRT13, RRT14, RRT15, RRT2, RRT5, RRT6, RRT7, RSA1, RSA4, RSC1,
RSC2, RSC3, RSC4, RSC58, RSC6, RSC9, RSE1, RSF1, RSF2, RSM10, RSM18, RSM19, RSM22, RSM23, RSM24, RSM25, RSM26, RSM27, RSM28, RSM7, RSN1, RSP5, RSR1, RTA1, RTC1,
RTC3, RTC4, RTC5, RTG1, RTG2, RTG3, RTN1, RTN2, RTP1, RTR1, RTR2, RTS1, RTS2, RTS3, RTT10, RTT101, RTT102, RTT103, RUB1, RUD3, RUP1, RVB1, RVB2, RVS161, RVS167,
RXT2, RXT3, SAC1, SAC7, SAD1, SAG1, SAH1, SAK1, SAM1, SAM2, SAM35, SAM37, SAM4, SAN1, SAP1, SAP155, SAP185, SAP190, SAP4, SAR1, SAS10, SAS2, SAS3, SAS4, SAS5,
SBA1, SBE2, SBE22, SBH1, SBH2, SBP1, SCC2, SCC4, SCD6, SCH9, SCJ1, SCL1, SCO1, SCO2, SCP160, SCS2, SCS3, SCT1, SCW10, SCW11, SCW4, SDA1, SDC1, SDH1, SDH2,
SDH3, SDH4, SDH6, SDH7, SDH8, SDO1, SDS22, SDS23, SDS3, SEA4, SEC1, SEC10, SEC12, SEC13, SEC14, SEC16, SEC17, SEC18, SEC20, SEC21, SEC23, SEC24, SEC26, SEC27, SEC28,
SEC3, SEC31, SEC39, SEC5, SEC53, SEC59, SEC6, SEC61, SEC62, SEC63, SEC65, SEC7, SEC72, SEC8, SEC9, SED1, SED4, SEF1, SEH1, SEM1, SEN1, SEN2, SEN34, SER1, SER2,
SER3, SER33, SES1, SET2, SET3, SET5, SEY1, SFA1, SFB3, SFG1, SFH1, SFI1, SFK1, SFL1, SFM1, SFP1, SFT1, SFT2, SGD1, SGE1, SGF29, SGM1, SGS1, SGT1, SGT2,
SGV1, SHB17, SHE10, SHE2, SHE3, SHE9, SHG1, SHH4, SHM1, SHM2, SHO1, SHQ1, SHR3, SHR5, SHS1, SHU1, SHU2, SIC1, SIF2, SIL1, SIM1, SIN3, SIN4, SIP1, SIP18,
SIP3, SIP4, SIP5, SIR1, SIR3, SIS1, SIS2, SIT1, SIT4, SIW14, SIZ1, SKG1, SKG6, SKI3, SKI6, SKI7, SKN1, SKN7, SKO1, SKP1, SKP2, SKS1, SKT5, SKY1, SLA1,
SLA2, SLC1, SLD5, SLF1, SLG1, SLK19, SLM1, SLM2, SLM3, SLM4, SLM5, SLM6, SLS1, SLT2, SLX5, SLX8, SLX9, SLY1, SMA2, SMB1, SMC2, SMC3, SMC4, SMC5, SMD2,
SME1, SMF3, SMI1, SMK1, SML1, SMM1, SMP3, SMT3, SMX2, SMX3, SMY1, SMY2, SNA2, SNA3, SNA4, SNC2, SND1, SND2, SND3, SNF1, SNF11, SNF2, SNF4, SNF5, SNF6,
SNF7, SNF8, SNG1, SNL1, SNO1, SNQ2, SNT2, SNT309, SNU114, SNU13, SNU56, SNX4, SNX41, SNZ1, SOD1, SOD2, SOF1, SOG2, SOH1, SOK1, SOK2, SOL2, SOL3, SOM1, SOP4,
SPA2, SPB1, SPB4, SPC105, SPC19, SPC2, SPC24, SPC25, SPC3, SPE1, SPE2, SPE3, SPF1, SPG1, SPG4, SPG5, SPI1, SPL2, SPN1, SPO12, SPO13, SPO14, SPO23, SPO24, SPO71,
SPO74, SPO75, SPP1, SPR6, SPT14, SPT15, SPT16, SPT20, SPT23, SPT3, SPT4, SPT5, SPT6, SPT8, SQT1, SRB2, SRB5, SRB6, SRB7, SRC1, SRF1, SRL1, SRL2, SRM1, SRN2,
SRO9, SRP1, SRP101, SRP102, SRP14, SRP21, SRP40, SRP54, SRP68, SRP72, SRS2, SRV2, SRX1, SSA1, SSA2, SSA3, SSA4, SSB1, SSB2, SSC1, SSD1, SSE1, SSF1, SSF2, SSH1,
SSH4, SSK1, SSK2, SSK22, SSL2, SSM4, SSN2, SSN3, SSN8, SSO1, SSO2, SSS1, SST2, SSU1, SSU72, SSZ1, STB1, STB2, STB3, STB4, STD1, STE12, STE13, STE14, STE18,
STE2, STE20, STE23, STE24, STE3, STE4, STE5, STE7, STH1, STI1, STM1, STN1, STO1, STP1, STP2, STP22, STP3, STP4, STS1, STT3, STT4, STU2, STV1, SUA5, SUA7,
SUB1, SUB2, SUC2, SUI1, SUI2, SUI3, SUL2, SUM1, SUN4, SUP35, SUP45, SUR1, SUR2, SUR7, SUS1, SUT1, SUT2, SVF1, SVL3, SVS1, SWA2, SWC5, SWC7, SWD1, SWD2,
SWD3, SWE1, SWI1, SWI3, SWI5, SWM2, SWP1, SWP82, SWR1, SWS2, SWT1, SWT21, SXM1, SYC1, SYF2, SYG1, SYH1, SYO1, SYP1, SYS1, SYT1, TAD1, TAD2, TAD3, TAE1,
TAF1, TAF10, TAF11, TAF12, TAF13, TAF14, TAF2, TAF3, TAF4, TAF5, TAF6, TAF7, TAF8, TAF9, TAH1, TAH11, TAL1, TAM41, TAO3, TAT1, TAT2, TAX4, TAZ1, TBS1, TCB2,
TCB3, TCD1, TCD2, TCO89, TCP1, TDA1, TDA2, TDA3, TDA4, TDA5, TDA7, TDA9, TDH1, TDH2, TDH3, TDP1, TEA1, TEC1, TED1, TEF1, TEF4, TEL1, TEL2, TEM1, TES1,
TEX1, TFA1, TFA2, TFB1, TFB3, TFB4, TFB5, TFC3, TFC6, TFC7, TFC8, TFG1, TFG2, TFS1, TGL3, TGL5, TGS1, THG1, THI21, THI3, THI6, THI7, THI74, THI80, THO1,
THO2, THP2, THP3, THR1, THR4, THS1, TIF1, TIF11, TIF3, TIF34, TIF35, TIF4631, TIF5, TIF6, TIM10, TIM11, TIM12, TIM17, TIM18, TIM21, TIM22, TIM23, TIM44, TIM50, TIM54,
TIM8, TIM9, TIP1, TIP20, TIS11, TKL1, TLD1, TLG1, TMA10, TMA108, TMA16, TMA19, TMA20, TMA22, TMA23, TMA46, TMA64, TMA7, TMC1, TMN3, TMS1, TNA1, TOA1, TOA2, TOD6,
TOK1, TOM1, TOM20, TOM22, TOM40, TOM5, TOM6, TOM7, TOM70, TOM71, TOP1, TOR1, TOR2, TOS1, TOS2, TOS3, TOS4, TOS6, TOS8, TPA1, TPD3, TPI1, TPM1, TPM2, TPN1,
TPO1, TPO2, TPO3, TPO5, TPS1, TPS2, TPT1, TRA1, TRE1, TRE2, TRF5, TRI1, TRK1, TRK2, TRM1, TRM10, TRM11, TRM112, TRM12, TRM13, TRM2, TRM3, TRM44, TRM5, TRM7,
TRM732, TRM8, TRM82, TRM9, TRP1, TRP2, TRP3, TRP5, TRR1, TRS120, TRS130, TRS31, TRS33, TRX1, TRX2, TRX3, TRZ1, TSA1, TSC10, TSC11, TSC13, TSC3, TSR1, TSR3, TSR4,
TTI1, TUB1, TUB2, TUB3, TUB4, TUF1, TUM1, TUP1, TUS1, TVP15, TVP18, TY1A-DR2, TY1A-DR3, TY1A-DR4, TY1A-DR6, TY1A-ER1, TY1A-GR1, TY1A-GR2, TY1A-GR3, TY1A-JR1, TY1A-ML2, TY1A-MR2, TY1A-NL2, TY1A-PL, TY1B-DR3,
TY1B-DR4, TY1B-DR6, TY1B-ER1, TY1B-GR1, TY1B-GR2, TY1B-GR3, TY1B-JR1, TY1B-ML2, TY1B-MR2, TY1B-NL2, TY1B-PL, TY2A-C, TY2A-DR3, TY2A-OR1, TY2A-OR2, TY2B-C, TY2B-DR3, TY2B-OR1, TY2B-OR2, TYE7, TYR1, TYS1, TYW1, TYW3, UAF30,
UBA1, UBA4, UBC1, UBC12, UBC13, UBC4, UBC5, UBC6, UBC7, UBC9, UBI4, UBP1, UBP10, UBP11, UBP12, UBP13, UBP14, UBP15, UBP3, UBP5, UBP6, UBR1, UBS1, UBX2, UBX4,
UBX5, UBX6, UBX7, UCC1, UFD4, UFE1, UGA3, UGO1, UGP1, UGX2, UIP5, ULA1, ULP2, ULS1, UME6, UMP1, UNG1, UPC2, UPS2, UPS3, URA1, URA10, URA2, URA3, URA4,
URA5, URA6, URA7, URA8, URB1, URB2, URC2, URE2, URK1, URM1, URN1, USA1, USO1, USV1, UTH1, UTP10, UTP11, UTP13, UTP14, UTP15, UTP18, UTP20, UTP21, UTP22, UTP25,
UTP4, UTP5, UTP6, UTP7, UTP8, UTP9, UTR1, UTR2, UTR4, UTR5, VAC14, VAC17, VAC8, VAM6, VAN1, VAS1, VBA1, VBA2, VBA4, VHC1, VHR1, VHR2, VHS1, VHS2, VHS3,
VHT1, VID22, VID24, VID27, VID28, VIP1, VMA1, VMA10, VMA11, VMA13, VMA16, VMA2, VMA21, VMA22, VMA3, VMA4, VMA5, VMA6, VMA7, VMA8, VMA9, VNX1, VOA1, VPH1, VPH2,
VPS1, VPS17, VPS20, VPS21, VPS25, VPS29, VPS33, VPS35, VPS36, VPS38, VPS4, VPS41, VPS45, VPS53, VPS60, VPS63, VPS64, VPS68, VPS70, VPS71, VPS72, VPS73, VPS74, VPS75, VPS9,
VRG4, VRP1, VTC1, VTC2, VTC3, VTC4, VTI1, VTS1, WAR1, WBP1, WHI2, WHI3, WHI4, WHI5, WRS1, WSC2, WSC4, WSS1, WTM1, WWM1, XDJ1, XKS1, XRN1, YAE1, YAF9,
YAH1, YAK1, YAP1, YAP1801, YAP1802, YAP7, YAR1, YCF1, YCG1, YCH1, YCK1, YCK2, YCK3, YDJ1, YEA6, YEF3, YEH1, YEH2, YEL1, YET1, YET2, YET3, YFH1, YGK3, YGP1,
YHB1, YHK8, YHM2, YHP1, YIF1, YIH1, YIM1, YIP1, YIP3, YIP4, YIP5, YJU2, YJU3, YKE2, YKE4, YKT6, YLH47, YMD8, YME1, YME2, YML6, YMR1, YND1, YNG1, YNG2,
YNK1, YOP1, YOR1, YOS1, YOS9, YOX1, YPD1, YPI1, YPK1, YPK9, YPP1, YPQ1, YPQ2, YPS1, YPS7, YPT1, YPT10, YPT31, YPT52, YPT6, YPT7, YRA1, YRB1, YRB2, YRM1,
YRO2, YRR1, YSA1, YSF3, YSH1, YSP2, YSY6, YTA12, YTH1, YTM1, YUH1, YVH1, ZAP1, ZDS1, ZEO1, ZIM17, ZPR1, ZRC1, ZRG17, ZRT1, ZRT2, ZRT3, ZTA1, ZUO1, ZWF1
